# glycine:proton antiporter activity

Organism: Sus scrofa
Source: Gene Ontology annotations
Aspect: molecular function
Evidence codes: IEA electronic annotation

Enables the transfer of a solute or solutes from one side of a membrane to the other according to the reaction: glycine(out) + H+(in) = glycine(in) + H+(out).

Genes annotated directly (1):
- SLC32A1 (solute carrier family 32 member 1): enables, IEA

Identifier: GO:0140799
Parent terms: is a proton transmembrane transporter activity; is a glycine transmembrane transporter activity; is a amino acid:monoatomic cation antiporter activity
